# pervasive developmental disorder

Organism: Homo sapiens
Source: Rat Genome Database disease ontology annotations
Further genes annotated only to more specific terms: 1492
Evidence codes: EXP inferred from experiment; IAGP association of genotype and phenotype; IEP expression pattern

A developmental disorder of mental health that refers to a group of five disorders characterized by impairments in socialization and communication, as well as restricted interests and repetitive behaviors.

Genes annotated directly (7):
- DRD5 (dopamine receptor D5): IEP PMID:21906006
- MECP2 (methyl-CpG binding protein 2): EXP from CTD PMID:22231481
- MAST3 (microtubule associated serine/threonine kinase 3): IAGP from ClinVar PMID:25741868
- MRTFB (myocardin related transcription factor B): EXP from CTD PMID:20442744
- HELZ (helicase with zinc finger): IAGP from ClinVar PMID:25741868
- DRD4 (dopamine receptor D4): EXP from CTD PMID:20731709; IEP PMID:21906006
- SPTBN1 (spectrin beta, non-erythrocytic 1): IAGP from ClinVar PMID:25741868

Identifier: DOID:0060040
Synonyms: pervasive child development disorders; pervasive development disorder; pervasive development disorders
Parent terms: is a developmental disorder of mental health; is a Neurodevelopmental Disorders
Child terms with annotated genes: autism spectrum disorder (1492); congenital variant of Rett syndrome (4); Rett syndrome (14)
